nucleotide-excision repair, DNA gap filling
Mus musculus, Gene Ontology annotations

Repair of the gap in the DNA helix by DNA polymerase and DNA ligase after the portion of the strand containing the lesion has been removed by pyrimidine-dimer repair enzymes.

Identifier: GO:0006297
Parent terms: is a DNA metabolic process; part of nucleotide-excision repair
Aspect: biological process
Evidence codes: IBA biological aspect of ancestor; IEA electronic annotation; ISO sequence orthology

Genes annotated directly (5):
- Lig4 (ligase IV, DNA, ATP-dependent): involved in, IBA; IEA; ISO
- Pold1 (polymerase (DNA directed), delta 1, catalytic subunit): involved in, IBA; IEA; ISO
- Pold3 (polymerase (DNA-directed), delta 3, accessory subunit): involved in, IBA; ISO
- Pole (polymerase (DNA directed), epsilon): involved in, IBA; IEA; ISO
- Polk (polymerase (DNA directed), kappa): involved in, IEA; ISO
